# negative regulation of transcription elongation by RNA polymerase II

Organism: Saccharomyces cerevisiae S288C
Source: Gene Ontology annotations
Aspect: biological process
Evidence codes: IGI genetic interaction; IMP mutant phenotype

Any process that stops, prevents, or reduces the frequency, rate or extent of transcription elongation, the extension of an RNA molecule after transcription initiation and promoter clearance by the addition of ribonucleotides, catalyzed by RNA polymerase II.

Genes annotated directly (2):
- FKH1 (forkhead family transcription factor FKH1): involved in, IGI with DST1 PMID:12702877; IGI with SPT4 PMID:12702877; IGI with FKH2 PMID:12702877; IMP PMID:12702877
- RAT1 (ssRNA exonuclease RAT1): involved in, IGI with RPO21 PMID:24501251; IGI with RPB2 PMID:24501251; IMP PMID:24501251

Identifier: GO:0034244
Synonyms: negative regulation of RNA elongation from RNA polymerase II promoter; negative regulation of transcription elongation from RNA polymerase II promoter
Parent terms: is a negative regulation of DNA-templated transcription, elongation; is a regulation of transcription elongation by RNA polymerase II
Regulates: negatively regulates transcription elongation by RNA polymerase II
